Organism: Macaca mulatta
Source: Gene Ontology annotations
Aspect: cellular component
Evidence codes: IBA biological aspect of ancestor; IEA electronic annotation; ISS sequence or structural similarity

Genes annotated directly (8):
- BLOC1S5 (biogenesis of lysosomal organelles complex 1 subunit 5): part of, IEA
- BLOC1S1 (biogenesis of lysosomal organelles complex 1 subunit 1): part of, IEA
- RDH5 (retinol dehydrogenase 5): part of, IEA
- SNAP25 (synaptosome associated protein 25): colocalizes with, IEA; ISS
- PI4K2A (phosphatidylinositol 4-kinase type 2 alpha): colocalizes with, IEA
- SNAPIN (SNAP associated protein): part of, IEA; IBA
- WASHC4 (WASH complex subunit 4): colocalizes with, IEA
- BLOC1S2 (biogenesis of lysosomal organelles complex 1 subunit 2): part of, IBA

Genes annotated directly: part of, IBA; IEA (4):
- DTNBP1 (dystrobrevin binding protein 1)
- BLOC1S4 (biogenesis of lysosomal organelles complex 1 subunit 4)
- BLOC1S6 (biogenesis of lysosomal organelles complex 1 subunit 6)
- BLOC1S3 (biogenesis of lysosomal organelles complex 1 subunit 3)

GO term: BLOC-1 complex
A protein complex required for the biogenesis of specialized organelles of the endosomal-lysosomal system, such as melanosomes and platelet dense granules. Many of the protein subunits are conserved between mouse and human; the mouse complex contains the Pallidin, Muted, Cappuccino, Dysbindin, Snapin, BLOS1, BLOS2, AND BLOS3 proteins.
Identifier: GO:0031083
Parent terms: is a BLOC complex
